# acetylcholine transport (GO:0015870)

Organism: Mus musculus
Source: miEAA, GO Annotations indirect mature

microRNAs (4):
- mmu-miR-322-5p
- mmu-miR-195a-5p
- mmu-miR-15b-5p
- mmu-miR-16-5p
